Gene set: WP_TOLL_LIKE_RECEPTOR_SIGNALING_RELATED_TO_MYD88
Species: Homo sapiens
Database: MSigDB 2026.2.Hs, WikiPathways
Description: Toll like receptor signaling related to MyD88
Exact source: WP3858

Members (31):
- CHUK (component of inhibitor of nuclear factor kappa B kinase complex)
- IKBKB (inhibitor of nuclear factor kappa B kinase subunit beta)
- IKBKE (inhibitor of nuclear factor kappa B kinase subunit epsilon)
- IKBKG (inhibitor of nuclear factor kappa B kinase regulatory subunit gamma)
- IRAK1 (interleukin 1 receptor associated kinase 1)
- IRAK4 (interleukin 1 receptor associated kinase 4)
- IRF3 (interferon regulatory factor 3)
- IRF7 (interferon regulatory factor 7)
- MAPK1 (mitogen-activated protein kinase 1)
- MYD88 (MYD88 innate immune signal transduction adaptor)
- NFKB1 (nuclear factor kappa B subunit 1)
- NFKB2 (nuclear factor kappa B subunit 2)
- REL (REL proto-oncogene, NF-kB subunit)
- RELA (RELA proto-oncogene, NF-kB subunit)
- RELB (RELB proto-oncogene, NF-kB subunit)
- TBK1 (TANK binding kinase 1)
- TICAM1 (TIR domain containing adaptor molecule 1)
- TICAM2 (TIR domain containing adaptor molecule 2)
- TIRAP (TIR domain containing adaptor protein)
- TLR1 (toll like receptor 1)
- TLR2 (toll like receptor 2)
- TLR3 (toll like receptor 3)
- TLR4 (toll like receptor 4)
- TLR5 (toll like receptor 5)
- TLR6 (toll like receptor 6)
- TLR7 (toll like receptor 7)
- TLR8 (toll like receptor 8)
- TLR9 (toll like receptor 9)
- TOLLIP (toll interacting protein)
- TRAF3 (TNF receptor associated factor 3)
- TRAF6 (TNF receptor associated factor 6)
